Organism: Danio rerio
Source: Alliance of Genome Resources disease annotations
Evidence codes: IEA electronic annotation

Associated genes (1):
- ptprc (protein tyrosine phosphatase receptor type C): implicated via orthology, IEA based on PTPRC (Hsa)

Disease: severe combined immunodeficiency 105
A severe combined immunodeficiency that is characterized by onset of recurrent infections in early infancy and that has material basis in homozygous or compound heterozygous mutation in the PTPRC gene on chromosome 1q31.
Identifier: DOID:0061074
Synonyms: IMD105; IMMUNODEFICIENCY 105
Parent terms: is a autosomal recessive disease; is a severe combined immunodeficiency
